# SLC23A2

Organism: Homo sapiens
Source: miEAA, miRTarBase mature

microRNAs (2):
hsa-miR-196b-5p, hsa-miR-320b
